notochord morphogenesis
Homo sapiens, Harmonizome dataset GO Biological Process Annotations 2025

The process in which the anatomical structures of the notochord are generated and organized. The notochord is a mesoderm-derived structure located ventral of the developing nerve cord. In vertebrates, the notochord serves as a core around which other mesodermal cells form the vertebrae. In the most primitive chordates, which lack vertebrae, the notochord persists as a substitute for a vertebral column. (Gene Ontology, GO_0048570)

Link: http://amigo.geneontology.org/amigo/term/GO:0048570
Set type: biological process
Association: gene-biological process associations from curated gene annotations
Measurement: association by literature curation

Genes (1):
- PPP1R35 (protein phosphatase 1 regulatory subunit 35)
